Organism: Homo sapiens
Source: ChEA3 tissue library, breast
Content: genes co-expressed with the factor in samples of this tissue

Co-expressed genes (300):
SCARF1 FLT1 TNFSF12 ARHGEF15 PLEKHO2 ACVRL1 RIN3 SHE GJA4 CYGB LHFPL6 PLVAP CAMK1 DIPK2B CD93 ENG C1QTNF5 SH2D3C DLL4 CLDN5 PCDH12 APLNR TIE1 PECAM1 PLIN2
GPR4 HSPA12B ADCY4 HIC1 LILRB5 CLEC14A GPR146 BCL6B TOM1 RASIP1 CNRIP1 ARRB2 PDGFRB NOTCH4 GIMAP8 COL6A2 CDH5 GGT5 APBB1 ADAMTS4 C1QTNF1 RGCC TIMP4 ZEB1 KANK3
PML RAB3IL1 TMEM255B SIGLEC10 LIX1L JCAD ADGRL4 SCARF2 HEYL LIMS2 ELL AC255361.1 WSCD1 COL6A1 KLF2 SOX18 GIMAP6 TMEM204 STAB1 C11orf96 CPT1C EIF3EP2 GIMAP1-GIMAP5 ZCCHC24 ECSCR
BTNL9 RAMP2 S1PR1 ROBO4 CCDC69 ANGPTL2 LAIR1 TGFB1I1 ABCA8 ADAMTS2 PCOLCE ELMO1 FES PLAC9 COL4A2 PTPRB EFEMP2 PDE1B OAF ITIH5 CD34 ELMOD3 GYPC RHOJ RP3-393P12.1
RCN3 CD248 MEOX2 LRRC70 RBP7 NID1 DCHS1 RASSF1 SHROOM4 ADAM33 JAM2 PTGIS HLA-DPB1 C1R CD300LG RDH5 TCN2 GARRE1 DACT3 HOXD9 RASA4 SERPINF1 ADGRA2 EMILIN1 PPM1F
RBMXP2 TEK ST3GAL2 JUND HSPB6 VSTM4 TMEM119 SERPING1 PDE2A EBF1 CLEC1A KIAA0408 VSIR SEMA6B TRGC2 EGFL7 SHFL AFAP1L1 CTD-2285G11.1 IGFBP7 FBXL7 CCL14 SRPX COL5A3 KANK2
SLC15A3 BCRP7 DAAM2 HSPB2-C11orf52 IRAK3 PODN APOL3 PTH1R ZBTB47 CPM HDAC7 CD14 FLT4 PPP1R1A LAMA4 ARHGAP31 ALDH2 RASA4B APBA3 IFITM2 SGSM1 IL21R FCGRT RFTN1 PRAM1
NPR1 NR2E1 ARAP3 NLRP3 DOC2B MRGPRF GALNT15 SLC25A34 COL15A1 FYN DCDC2C PLN ZFP36 ARHGAP17 DENND5A SERPINI2 RUNX1T1 ARHGEF40 SYNPO SCN4A TCF4 MYCBPAP RP11-288G3.3 RP11-254B13.4 CYB5R3
PALM LDB2 PLPP1 CRISPLD2 EVC2 SPATA6 YBX1P5 MCOLN1 TMEM130 KLF2P4 MXRA7 CTD-2501B8.1 MYADM CYTH4 RP11-290L7.5 CALHM5 SRPX2 ACADL KDR EHD2 NXF1 SPARCL1 MTMR9LP F2RL3 MCAM
NRROS SLIT3 SEMA3G DNAJC5B SPI1 MEOX1 CFD EMCN FNDC4 TBX5 USHBP1 DDR2 NOS3 DUSP1 VWF SNRK CCL23 RP11-52B19.10 IL10RA MRPL53P1 FNDC8 RP11-548H18.2 OR6K1P TLCD5 COL4A1
TMBIM7P HMGB1P25 EMILIN2 TBX15 EDNRB EGFLAM CD36 VAMP2 KCTD12 PNLIPRP1 FAR2P3 WASHC2EP LRRN4CL TRAV6 ABI3 RP1-59B16.1 AC010886.2 RAB11B HLA-DRB7 RPS26P34 FOXN3 RAPGEF3 RNASE1 STING1 ZNF746
TRIM51DP FBLN5 GFOD3P SORBS3 FMNL1 CD209 CALHM2 C2 CCDC136 EBF2 VSIG4 PPP1R18 RP11-149F8.3 PLEKHG2 NPR2 AC003045.1 IGLVVI-22-1 ITGA1 EPAS1 GPIHBP1 PHC2 POU6F1 ST6GAL2 RBMXP4 SLC11A1

Transcription factor: HLX (H2.0 like homeobox)
